Gene list: PIP(20:3(5Z,8Z,11Z)/16:0)
Species: Homo sapiens
Database: Harmonizome dataset HMDB Metabolites of Enzymes
Link: http://www.hmdb.ca/metabolites/HMDB10005
Set type: metabolite
Association: protein-metabolite associations by manual literature curation
Measurement: association by literature curation

Genes (80):
- ATP10D (ATPase phospholipid transporting 10D (putative))
- PLCXD1 (phosphatidylinositol specific phospholipase C X domain containing 1)
- ATP8B4 (ATPase phospholipid transporting 8B4 (putative))
- PITPNB (phosphatidylinositol transfer protein beta)
- ATP8A1 (ATPase phospholipid transporting 8A1)
- PLCH2 (phospholipase C eta 2)
- PIGF (phosphatidylinositol glycan anchor biosynthesis class F)
- PITPNM1 (phosphatidylinositol transfer protein membrane associated 1)
- PLCG1 (phospholipase C gamma 1)
- ATP9A (ATPase phospholipid transporting 9A)
- PITPNM2 (phosphatidylinositol transfer protein membrane associated 2)
- ATP10B (ATPase phospholipid transporting 10B (putative))
- PIGL (phosphatidylinositol glycan anchor biosynthesis class L)
- ATP8B3 (ATPase phospholipid transporting 8B3)
- PLCXD3 (phosphatidylinositol specific phospholipase C X domain containing 3)
- PIGU (phosphatidylinositol glycan anchor biosynthesis class U)
- PIGM (phosphatidylinositol glycan anchor biosynthesis class M)
- PIGG (phosphatidylinositol glycan anchor biosynthesis class G (EMM blood group))
- ATP10A (ATPase phospholipid transporting 10A (putative))
- PIGT (phosphatidylinositol glycan anchor biosynthesis class T)
- PLCB1 (phospholipase C beta 1)
- ACAP1 (ArfGAP with coiled-coil, ankyrin repeat and PH domains 1)
- PLCD4 (phospholipase C delta 4)
- PIGN (phosphatidylinositol glycan anchor biosynthesis class N)
- PTDSS1 (phosphatidylserine synthase 1)
- PIGO (phosphatidylinositol glycan anchor biosynthesis class O)
- PLCD3 (phospholipase C delta 3)
- PIGA (phosphatidylinositol glycan anchor biosynthesis class A)
- PIP4P1 (phosphatidylinositol-4,5-bisphosphate 4-phosphatase 1)
- ATP8B2 (ATPase phospholipid transporting 8B2)
- PLCD1 (phospholipase C delta 1)
- PIK3CB (phosphatidylinositol-4,5-bisphosphate 3-kinase catalytic subunit beta)
- PLSCR1 (phospholipid scramblase 1)
- PIGW (phosphatidylinositol glycan anchor biosynthesis class W)
- PLEKHA8 (pleckstrin homology domain containing A8)
- PIGQ (phosphatidylinositol glycan anchor biosynthesis class Q)
- PTEN (phosphatase and tensin homolog)
- PIP4P2 (phosphatidylinositol-4,5-bisphosphate 4-phosphatase 2)
- ATP11B (ATPase phospholipid transporting 11B (putative))
- PIGS (phosphatidylinositol glycan anchor biosynthesis class S)
- PTDSS2 (phosphatidylserine synthase 2)
- PLA1A (phospholipase A1 member A)
- ASAP1 (ArfGAP with SH3 domain, ankyrin repeat and PH domain 1)
- PLCB2 (phospholipase C beta 2)
- PLSCR4 (phospholipid scramblase 4)
- PLSCR5 (phospholipid scramblase family member 5)
- PREX1 (phosphatidylinositol-3,4,5-trisphosphate dependent Rac exchange factor 1)
- PLSCR2 (phospholipid scramblase 2)
- PLSCR3 (phospholipid scramblase 3)
- PIK3C3 (phosphatidylinositol 3-kinase catalytic subunit type 3)
- PIGZ (phosphatidylinositol glycan anchor biosynthesis class Z (Gwada blood group))
- PIGC (phosphatidylinositol glycan anchor biosynthesis class C)
- ATP11A (ATPase phospholipid transporting 11A)
- PLCXD2 (phosphatidylinositol specific phospholipase C X domain containing 2)
- PITPNM3 (PITPNM family member 3)
- PIGY (phosphatidylinositol glycan anchor biosynthesis class Y)
- PLCE1 (phospholipase C epsilon 1)
- INPPL1 (inositol polyphosphate phosphatase like 1)
- ATP11C (ATPase phospholipid transporting 11C (ATP11C blood group))
- PLCG2 (phospholipase C gamma 2)
- PIK3CD (phosphatidylinositol-4,5-bisphosphate 3-kinase catalytic subunit delta)
- PISD (phosphatidylserine decarboxylase)
- CAVIN2 (caveolae associated protein 2)
- PLCB4 (phospholipase C beta 4)
- INPP5D (inositol polyphosphate-5-phosphatase D)
- ATP8A2 (ATPase phospholipid transporting 8A2)
- PLTP (phospholipid transfer protein)
- ATP8B1 (ATPase phospholipid transporting 8B1)
- PIGV (phosphatidylinositol glycan anchor biosynthesis class V)
- PLCB3 (phospholipase C beta 3)
- PLCH1 (phospholipase C eta 1)
- PIGB (phosphatidylinositol glycan anchor biosynthesis class B)
- PIK3CA (phosphatidylinositol-4,5-bisphosphate 3-kinase catalytic subunit alpha)
- TPTE2 (transmembrane phosphoinositide 3-phosphatase and tensin homolog 2)
- PITPNA (phosphatidylinositol transfer protein alpha)
- PIGX (phosphatidylinositol glycan anchor biosynthesis class X)
- PIGH (phosphatidylinositol glycan anchor biosynthesis class H)
- PIK3CG (phosphatidylinositol-4,5-bisphosphate 3-kinase catalytic subunit gamma)
- PLCZ1 (phospholipase C zeta 1)
- PITPNC1 (phosphatidylinositol transfer protein cytoplasmic 1)
